NCAPD2 (Homo sapiens): relations recorded in curated interaction databases

NCAPD2 interacts with ACACA (BioGRID) [PMID 35831314]; ACBD3 (BioGRID) [PMID 35831314]; ACE2 (BioGRID) [PMID 36057605]; ACTR1A (BioGRID) [PMID 35831314]; AKAP1 (BioGRID) [PMID 34079125]; AKAP8 (IntAct) [PMID 10791967]; ANG (IntAct) [PMID 28777577]; ARPC1A (IntAct/BioGRID) [PMID 26186194, 28514442, 33961781]; ASAH1 (BioGRID) [PMID 35831314]; ASXL1 (BioGRID) [PMID 32683582]; ATG4B (BioGRID) [PMID 35271311]; ATG7 (BioGRID) [PMID 33961781]; AURKB (IntAct/BioGRID) [PMID 32707033]; BAP1 (BioGRID) [PMID 35446349]; BARD1 (BioGRID) [PMID 22990118]; BCOR (BioGRID) [PMID 26687479]; BIRC3 (BioGRID) [PMID 30948266]; BMP1 (IntAct/BioGRID) [PMID 28514442, 33961781]; BRD4 (BioGRID) [PMID 32416067]; BSG (BioGRID) [PMID 34709727]; C1QBP (BioGRID) [PMID 22939629]; C9orf78 (BioGRID) [PMID 35241646]; CALR (BioGRID) [PMID 35831314]; CCAR2 (BioGRID) [PMID 22863883]; CCNF (BioGRID) [PMID 36114006].
NCAPD2 interacts with CD74 (IntAct/BioGRID) [PMID 30833792]; CDC34 (BioGRID) [PMID 29564676]; CDC42 (BioGRID) [PMID 31478661]; CDC5L (IntAct/BioGRID) [PMID 20467437]; CDK1 (BioGRID) [PMID 11136719]; CDK19 (IntAct/BioGRID) [PMID 32707033]; CEP120 (IntAct/BioGRID) [PMID 26638075]; CFTR (IntAct/BioGRID) [PMID 26618866, 36012204]; CHD4 (BioGRID) [PMID 35831314]; CIB2 (BioGRID) [PMID 33961781]; CLEC16A (BioGRID) [PMID 36538041]; CNN1 (IntAct/BioGRID) [PMID 27107012]; COMTD1 (BioGRID) [PMID 33961781]; CSNK2A1 (IntAct/BioGRID) [PMID 22113938]; CXCR4 (BioGRID) [PMID 33961781]; CYB5B (BioGRID) [PMID 33961781]; DCTN1 (BioGRID) [PMID 35831314]; DCTN5 (BioGRID) [PMID 35831314]; DDX60 (IntAct/BioGRID) [PMID 30833792]; DNAI2 (BioGRID) [PMID 33961781]; DNAJA1 (BioGRID) [PMID 35831314]; DNAJC5B (BioGRID) [PMID 33961781]; DPEP1 (IntAct/BioGRID) [PMID 28514442, 33961781]; ECT2 (BioGRID) [PMID 31586073]; EDN3 (BioGRID) [PMID 33961781].
NCAPD2 interacts with EEF1AKMT3 (BioGRID) [PMID 33961781]; EFTUD2 (BioGRID) [PMID 28515276]; EML4 (BioGRID) [PMID 35831314]; ESR1 (IntAct/BioGRID) [PMID 26166704, 31527615]; FCGRT (IntAct/BioGRID) [PMID 28514442]; FLII (BioGRID) [PMID 35831314]; FLNC (BioGRID) [PMID 22863883]; FOXB1 (IntAct/BioGRID) [PMID 25609649]; FOXG1 (IntAct/BioGRID) [PMID 25609649]; FOXL1 (IntAct/BioGRID) [PMID 25609649]; FZD10 (IntAct/BioGRID) [PMID 28514442, 33961781]; G3BP1 (BioGRID) [PMID 35831314]; GANAB (BioGRID) [PMID 35831314]; GOLGA3 (BioGRID) [PMID 35831314]; GOLGA4 (BioGRID) [PMID 35831314]; GPR137B (IntAct/BioGRID) [PMID 26186194, 28514442, 33961781]; GPR17 (BioGRID) [PMID 33961781]; GPR182 (BioGRID) [PMID 33961781]; GPRC5D (BioGRID) [PMID 33961781]; GRB7 (BioGRID) [PMID 34718347]; GYPA (BioGRID) [PMID 33961781]; H2AP (BioGRID) [PMID 33961781]; HDAC1 (BioGRID) [PMID 35831314]; HDAC2 (BioGRID) [PMID 35831314]; HECTD1 (BioGRID) [PMID 26166704].
NCAPD2 interacts with HEXIM1 (BioGRID) [PMID 29845934]; HNF4A (BIND) [PMID 14988562]; HNRNPU (BioGRID) [PMID 35831314]; HSPA8 (BioGRID) [PMID 32687490]; HSPD1 (BioGRID) [PMID 22939629]; HTR2C (IntAct/BioGRID) [PMID 28514442]; IPO5 (BioGRID) [PMID 35831314]; IVNS1ABP (BioGRID) [PMID 35831314]; KATNAL2 (IntAct) [PMID 26929214]; KBTBD4 (BioGRID) [PMID 33417871]; KCNJ2 (BioGRID) [PMID 29549164]; KCNMB3 (BioGRID) [PMID 33961781]; KPNA2 (BioGRID) [PMID 35831314]; LARP7 (BioGRID) [PMID 29845934]; LATS2 (IntAct/BioGRID) [PMID 32707033]; LGALS9 (BioGRID) [PMID 31995728]; LMBR1L (BioGRID) [PMID 31073040]; LRPPRC (BioGRID) [PMID 35831314]; LRRC31 (BioGRID) [PMID 33005030]; LRRK2 (IntAct) [PMID 31046837]; LYPD3 (BioGRID) [PMID 26186194]; MAPK3 (IntAct/BioGRID) [PMID 32707033]; MAS1 (IntAct/BioGRID) [PMID 28514442]; MATR3 (BioGRID) [PMID 35831314]; MCM4 (BioGRID) [PMID 35831314].
NCAPD2 interacts with MEA1 (BioGRID) [PMID 22939629]; MECOM (BioGRID) [PMID 30462309]; MED12L (BioGRID) [PMID 26344197]; METTL14 (BioGRID) [PMID 36597993]; MOB3C (BioGRID) [PMID 37536630]; MRPL42 (BioGRID) [PMID 33961781]; MTA2 (BioGRID) [PMID 35831314]; MYC (BioGRID) [PMID 29467282]; MYH10 (BioGRID) [PMID 35831314]; MYH9 (BioGRID) [PMID 35831314]; NANOG (BioGRID) [PMID 26687479]; NASP (BioGRID) [PMID 35831314]; NCAPG (IntAct/BioGRID) [PMID 11136719, 14532007, 17268547, 22863883, 22939629, 24981860 and 3 more]; NCAPH (IntAct/BioGRID) [PMID 17268547, 22863883, 26166704, 26344197, 26496610, 35271311 and 1 more]; NEK6 (IntAct) [PMID 17353931]; NEK7 (IntAct/BioGRID) [PMID 32707033]; NFKBIB (BioGRID) [PMID 33961781]; NPAS1 (BioGRID) [PMID 33961781]; NPRL2 (BioGRID) [PMID 33961781]; NRP1 (BioGRID) [PMID 34709727]; NT5C (BioGRID) [PMID 33961781]; NTRK1 (BioGRID) [PMID 25921289]; NUP153 (BioGRID) [PMID 22939629]; OCIAD1 (BioGRID) [PMID 33961781]; P2RY6 (IntAct/BioGRID) [PMID 30833792].
NCAPD2 interacts with PABPC4 (BioGRID) [PMID 22863883]; PARP1 (BioGRID) [PMID 16543152, 35831314]; PAXIP1 (BioGRID) [PMID 22990118]; PIP (BioGRID) [PMID 33961781]; PLEKHA4 (BioGRID) [PMID 31091453]; PNKD (IntAct/BioGRID) [PMID 26186194, 28514442]; PNPT1 (BioGRID) [PMID 22939629]; POU5F1 (BioGRID) [PMID 26687479]; PPP2CA (BioGRID) [PMID 35831314]; PPP2R1A (BioGRID) [PMID 35831314]; PPP2R2A (BioGRID) [PMID 35831314]; PPP4R2 (BioGRID) [PMID 35831314]; PPP6R3 (BioGRID) [PMID 35831314]; PRKCI (BioGRID) [PMID 35831314]; PRKN (BioGRID) [PMID 35256949, 35509820]; PRMT1 (BioGRID) [PMID 35831314]; PRMT5 (BioGRID) [PMID 35831314]; PSG11 (BioGRID) [PMID 33961781]; PSMC1 (BioGRID) [PMID 35831314]; PSMC3 (BioGRID) [PMID 35831314]; PSMC6 (BioGRID) [PMID 35831314]; PSMD1 (BioGRID) [PMID 35831314]; PSMD12 (BioGRID) [PMID 35831314]; PSMD3 (BioGRID) [PMID 35831314]; PSMD7 (BioGRID) [PMID 35831314].
NCAPD2 interacts with RABEP1 (BioGRID) [PMID 22863883]; RAD21 (BioGRID) [PMID 22145905]; RBBP4 (BioGRID) [PMID 35831314]; RBBP7 (BioGRID) [PMID 35831314]; RCOR1 (BioGRID) [PMID 35831314]; RFXANK (BioGRID) [PMID 33961781]; RHOF (BioGRID) [PMID 31871319]; RMND5A (BioGRID) [PMID 29911972]; RNF4 (BioGRID) [PMID 29180619]; RPS5 (BioGRID) [PMID 22863883]; RRP1B (IntAct) [PMID 20926688]; SART1 (BioGRID) [PMID 35831314]; SENP3 (BioGRID) [PMID 33961781]; SF3B2 (BioGRID) [PMID 35831314]; SHC1 (IntAct/BioGRID) [PMID 31980649]; SIRT3 (IntAct/BioGRID) [PMID 19343720]; SIRT6 (BioGRID) [PMID 24169447, 33961781]; SIRT7 (BioGRID) [PMID 22586326]; SLC4A1AP (BioGRID) [PMID 35831314]; SLCO1A2 (BioGRID) [PMID 28514442, 33961781]; SMARCC1 (BioGRID) [PMID 35831314]; SMC2 (BioGRID/HPRD) [PMID 10958694, 14532007, 17268547, 22863883, 22939629, 26166704 and 2 more]; SMC4 (BioGRID/HPRD) [PMID 10958694, 22863883, 22939629, 26344197, 35831314]; SNRNP27 (IntAct/BioGRID) [PMID 28514442]; SNRPB (BioGRID) [PMID 35831314].
NCAPD2 interacts with SNW1 (IntAct/BioGRID) [PMID 20467437]; SOX2 (IntAct/BioGRID) [PMID 23667531]; SPAG9 (BioGRID) [PMID 35831314]; STIP1 (BioGRID) [PMID 33239621]; STK24 (BioGRID) [PMID 35831314]; SUMO2 (BioGRID) [PMID 32786267]; SUZ12 (BioGRID) [PMID 27634302]; SYT6 (BioGRID) [PMID 33961781]; TIPARP (BioGRID) [PMID 35439318]; TNFSF13B (IntAct/BioGRID) [PMID 30833792]; TNIP2 (BioGRID) [PMID 27609421]; TOP3B (BioGRID) [PMID 35748872]; TRIM25 (BioGRID) [PMID 29117863]; TRIM67 (BioGRID) [PMID 36215168]; TXNL1 (BioGRID) [PMID 22863883]; UBXN6 (BioGRID) [PMID 33961781]; UNC93B1 (IntAct/BioGRID) [PMID 30833792]; USP15 (BioGRID) [PMID 35831314]; USP47 (BioGRID) [PMID 35831314]; VIPR2 (BioGRID) [PMID 33961781]; VIRMA (BioGRID) [PMID 29507755]; VTA1 (BioGRID) [PMID 35831314]; WDHD1 (BioGRID) [PMID 35831314]; XRCC1 (BioGRID) [PMID 35831314]; ZDHHC5 (IntAct) [PMID 31402609].
NCAPD2 interacts with ZNF598 (BioGRID) [PMID 28685749]; ZRANB1 (BioGRID) [PMID 35944360].
NCAPD2 is in a complex with NCAPG (IntAct/CORUM) [PMID 10958694, 11136719, 11250156, 14681455, 15823530, 16543152 and 3 more]; NCAPH (IntAct/CORUM) [PMID 10958694, 11136719, 11250156, 14681455, 15823530, 16543152 and 3 more]; PARP1 (CORUM) [PMID 16543152]; SMC2 (IntAct/CORUM) [PMID 10958694, 11136719, 11250156, 14681455, 15823530, 16543152 and 3 more]; SMC4 (IntAct/CORUM) [PMID 10958694, 11136719, 11250156, 14681455, 15823530, 16543152 and 3 more]; XRCC1 (CORUM) [PMID 16543152].